# Tolpropamine H1-Antihistamine Action

Organism: Mus musculus
Source: SMPDB, Enrichment Map gene sets
Note: members projected from human orthologs

Genes (8):
Gnaq, Plcb1, Itpr1, Gng2, Nfkb1, Gnb1, Prkcb, Hrh1

Identifier: SMP0062621
